Isodon japonicus: curated Gene Ontology annotations
Source: UniProt-GOA
Evidence codes: ISS sequence or structural similarity

copalyl diphosphate synthase activity (molecular function, GO:0050559)
- CPS2 (Copalyl diphosphate synthase 2, chloroplastic): enables, ISS

ent-copalyl diphosphate synthase activity (molecular function, GO:0009905)
- CPS1 (Ent-copalyl diphosphate synthase 1): enables, ISS

miltiradiene synthase activity (molecular function, GO:0062205)
- KSL2 (Miltiradiene synthase KSL2, chloroplastic): enables, ISS

miltiradiene biosynthetic process (biological process, GO:1901946)
- KSL1 (Ent-atiserene synthase KSL1, chloroplastic): involved in, ISS
- CPS2: involved in, ISS
- CPS1: involved in, ISS
- KSL2: involved in, ISS

terpenoid biosynthetic process (biological process, GO:0016114)
- KSL1: involved in, ISS
- CPS2: involved in, ISS
- CPS1: involved in, ISS
- KSL2: involved in, ISS
